Organism: Homo sapiens
Source: Gene Ontology annotations (part 7 of 12)
Aspect: cellular component
Further genes annotated only to more specific terms: 1052
Evidence codes: EXP inferred from experiment; HDA high-throughput direct assay; IBA biological aspect of ancestor; IC inferred by curator; IDA direct assay; IEA electronic annotation; IGI genetic interaction; IMP mutant phenotype; IPI physical interaction; ISO sequence orthology; ISS sequence or structural similarity; NAS non-traceable author statement; TAS traceable author statement

Genes annotated directly, continued:
- VPS26C: located in, HDA PMID:16780588
- TPR (translocated promoter region, nuclear basket protein): located in, EXP PMID:12802065; IDA PMID:15654337; IEA
- ORC3 (origin recognition complex subunit 3): located in, EXP PMID:31160578; NAS PMID:32808929; IEA
- SP100: is active in, IBA | located in, IDA PMID:16873258; IDA PMID:17332504; IDA PMID:2258622; IDA PMID:25593309; 3 more
- TDP1 (tyrosyl-DNA phosphodiesterase 1): is active in, IBA | located in, NAS PMID:33087283; IEA
- TXK: located in, IDA PMID:10523612; IDA PMID:17177976; IEA
- RAD23A: located in, IDA PMID:26296656; IDA PMID:32209475; IEA
- EZH1: is active in, IBA | located in, EXP PMID:19026781; NAS PMID:33514705; NAS PMID:35800061; IEA
- RPL4: located in, HDA (part of sperm) PMID:21630459; IDA PMID:22720776
- DEF6 (DEF6 guanine nucleotide exchange factor): is active in, IBA | located in, EXP PMID:15023524; IEA
- CHTOP: located in, EXP PMID:19254951; IEA
- NFRKB: located in, IDA PMID:18922472; IEA
- ZFTA: located in, IDA PMID:35087169; IEA
- USP48: is active in, IBA | located in, EXP PMID:36293380; IEA
- UBQLN4: located in, IDA PMID:11001934; EXP PMID:15280365; IDA PMID:29666234; IDA PMID:30612738; 2 more
- ZNHIT1: located in, IDA PMID:17892483; IEA
- ZNF256: is active in, IBA | located in, IDA PMID:18060868; IEA
- HIC1: is active in, IBA | located in, EXP PMID:11554746; IEA
- IL1A: located in, EXP PMID:26439902; IEA
- SRBD1: located in, EXP PMID:38169523; IEA
- HAT1: located in, EXP PMID:20148353; NAS PMID:30177573; TAS PMID:9427644; IEA
- GLI3: is active in, IDA PMID:10375510; IDA PMID:38968120; IBA | located in, IDA PMID:10375510; IDA PMID:10693759; IDA PMID:11238441; IDA PMID:12435627; 3 more
- PNRC1: is active in, IBA | located in, TAS PMID:7578250; IEA
- ACOT13: located in, HDA (part of sperm) PMID:21630459; ISS; IEA
- HSF4: is active in, IBA | located in, EXP PMID:10488131; IEA
- FANCD2: is active in, IBA | located in, IDA PMID:26323318; EXP PMID:30335751; IEA
- DYRK1B: is active in, IBA | located in, EXP PMID:32611815; EXP PMID:33469661; TAS PMID:9918863; IEA
- CFAP20: located in, EXP PMID:24414207; IEA
- ALS2: located in, IDA PMID:12837691
- CDY1: is active in, IBA | located in, IDA PMID:18450745; IEA
- GSTM3: located in, HDA (part of sperm) PMID:21630459
- AKIRIN1 (akirin 1): is active in, IBA | located in, IDA PMID:18066067; IEA
- KMT2B: located in, IDA PMID:17500065; EXP PMID:23508102; IEA
- CPSF3 (cleavage and polyadenylation specific factor 3): located in, EXP PMID:15037765; NAS PMID:34230059; IEA
- ZNF618: located in, EXP PMID:27129234; IEA
- PPIE: located in, IDA PMID:11313484; EXP PMID:11991638; EXP PMID:25599396; IDA PMID:28076346; 2 more
- ZMAT2: located in, IDA PMID:28781166; IEA
- PPP2CA: is active in, IDA PMID:33243860; IDA PMID:34004147; IDA PMID:39032490 | located in, NAS PMID:11007961; EXP PMID:16541025; NAS PMID:32647223; IEA
- POLE: located in, IDA PMID:16762037; IEA
- CDK2AP2: is active in, IBA | located in, EXP PMID:10082655; IDA PMID:33283408; ISS; IEA
- TICRR: is active in, IBA | located in, IDA PMID:20080954; IEA
- NKX6-2: is active in, IBA | located in, NAS PMID:11210186; ISS; IEA
- THAP5: is active in, IBA | located in, IDA PMID:19502560; EXP PMID:21110952; IEA
- TJP2: located in, IDA (part of mammary gland epithelial cell) PMID:20868367; IEA
- KLF9: is active in, IBA | located in, IDA PMID:22711835; IEA
- PSMD3: located in, HDA (part of sperm) PMID:21630459
- NME8: located in, IDA PMID:11737268
- POP4: located in, NAS PMID:30454648
- POLR2J: located in, IDA PMID:30190595; IDA PMID:9852112; IEA
- GTF2A2: located in, IDA PMID:10022900; IEA
- CIBAR1: located in, EXP PMID:17646714; IDA PMID:17646714; IDA PMID:30404948; IEA
- TRAK1: located in, EXP PMID:12435728; ISS; IEA
- POLD3: located in, EXP PMID:11595739; EXP PMID:20227374; EXP PMID:22801543; IEA
- MEF2A: is active in, IBA | located in, IDA PMID:16484498; IDA PMID:20590529; IEA
- SRSF10: located in, IC PMID:9774382
- KMT5B: is active in, IBA | located in, EXP PMID:23720823; IEA
- BATF: is active in, IBA | located in, NAS PMID:20102225; NAS PMID:23661758; ISS; IEA
- DHRS2: located in, IDA PMID:1847869; IEA
- CSRP1: is active in, IBA | located in, IDA PMID:26924529; IEA
- PSMA7: is active in, IDA PMID:34711951; IBA | located in, EXP PMID:12181345; HDA (part of sperm) PMID:21630459; NAS PMID:32134919; NAS PMID:33019542; 2 more
- TGFB1: located in, IDA PMID:18040277
- YWHAE (tyrosine 3-monooxygenase/tryptophan 5-monooxygenase activation protein epsilon): located in, IDA PMID:12917326; IDA PMID:31906564; EXP PMID:37599448; IEA
- BIRC5: located in, IDA PMID:15665297; IDA PMID:20627126; IDA PMID:20826784; IDA PMID:21364656; 1 more
- OAZ3: is active in, IBA | located in, HDA (part of sperm) PMID:21630459; IEA
- SNAPC4: located in, IC PMID:11056176; TAS PMID:7715707; IEA
- ARPC5: located in, EXP PMID:29925947; IMP PMID:37349293; ISS; IEA
- AGO2: is active in, IBA | located in, EXP PMID:23125361; IDA PMID:23985560; IC PMID:25336585; IEA
- SAMD7: is active in, IBA | located in, EXP PMID:38272031; ISS; IEA
- NR4A3: is active in, IBA | located in, NAS PMID:8634690; IEA
- TRIB3: is active in, IBA | located in, EXP PMID:22977230; ISS; IEA
- RFC2: is active in, IBA | located in, NAS PMID:38669181; NAS PMID:38871854; IEA
- PRIMPOL: is active in, IBA | located in, IDA PMID:24207056; IDA PMID:24240614; IEA
- SRRM1: located in, TAS PMID:9531537
- CENPI: located in, NAS PMID:36085283; IEA
- ANP32E: is active in, IBA | located in, IDA; ISS; IEA
- PARN: is active in, IBA | located in, TAS PMID:9736620; IEA
- CENPS: located in, EXP PMID:19620631; EXP PMID:20347428; EXP PMID:24522885; NAS PMID:36085283; 1 more
- ECT2: is active in, IBA | located in, EXP PMID:10579713; EXP PMID:14645260; IDA PMID:15254234; IDA PMID:16103226; 4 more
- AIRIM: is active in, IBA | located in, IDA PMID:22548824; IPI PMID:38554706; IEA
- LCOR: is active in, IBA | located in, NAS PMID:35800061; IEA
- ORC5: located in, EXP PMID:31160578; NAS PMID:32808929; NAS PMID:9765232; TAS PMID:9765232; 1 more
- HSP90AB1: located in, IDA PMID:18239673; IEA
- CRABP2: is active in, IBA | located in, IDA PMID:15866176; IEA | part of, IEA
- KRT8: located in, HDA (part of sperm) PMID:21630459
- TRAPPC12: located in, IDA PMID:25918224; IEA
- PTH1R: located in, TAS PMID:10709993
- ATF4: is active in, IBA | located in, IDA PMID:11478948; NAS PMID:12871976; IDA PMID:16682973; NAS PMID:20102225; 8 more
- SRPK2: is active in, IBA | located in, IDA PMID:9472028; IEA
- FMR1: is active in, IDA PMID:31753916; IBA | located in, EXP PMID:10196376; EXP PMID:16571602; IDA PMID:18936162; IDA PMID:24204304; 3 more
- DBR1: is active in, IBA | located in, IDA PMID:10982890; IEA
- DYRK4: is active in, IBA | located in, EXP PMID:21127067; IEA
- SERTAD3: is active in, IBA | located in, IDA PMID:10982866; IDA PMID:16098148; IEA
- PPARGC1B: is active in, IBA | located in, IDA PMID:11854298; IEA
- FLG: located in, HDA (part of sperm) PMID:21630459
- ELP1: located in, EXP PMID:11714725; EXP PMID:11818576; IEA
- IFRD2: located in, HDA (part of sperm) PMID:21630459
- YJU2: located in, EXP PMID:29301961; IEA
- SERGEF: is active in, IBA | located in, IDA PMID:10571079; IEA
- MAML3: located in, IDA PMID:12370315; IEA
- ETAA1: located in, EXP PMID:27601467; EXP PMID:27723717; EXP PMID:27723720; IEA
- CT45A5: located in, IDA PMID:31429579; IEA
- SIRT6 (sirtuin 6): is active in, IDA PMID:26898756; IDA PMID:29555651; IBA | located in, EXP PMID:18337721; EXP PMID:19135889; IDA PMID:25819580; IDA PMID:26456828; 2 more
- ACD: located in, EXP PMID:25205116; EXP PMID:25233904; IEA
- UBOX5 (U-box domain containing 5): is active in, IBA | located in, EXP PMID:11274149; EXP PMID:11435423; ISS; IEA
- IPMK: is active in, IBA | located in, EXP PMID:12027805; IEA
- WDR37: located in, IDA PMID:31327510; IEA
- ANGEL1: located in, IDA PMID:23814182
- TPT1: located in, IDA PMID:11598139
- BLM: is active in, IBA | located in, IDA PMID:11500040; NAS PMID:23543748; IDA PMID:31772289; IDA PMID:9388480; 1 more
- HINFP: is active in, IBA | located in, IDA PMID:14585971; IDA PMID:15988025; IDA PMID:18850719; IEA
- SLC25A42: located in, HDA (part of sperm) PMID:21630459
- ADAR: located in, IDA PMID:18362360; EXP PMID:19124606; IDA PMID:19124606; IDA PMID:23622242; 5 more
- ZNF143: is active in, IBA; IEA | located in, ISS; IEA
- RAD51C: located in, IDA PMID:12966089; IDA PMID:16215984; TAS PMID:9469824; IEA
- PITHD1: is active in, IBA | located in, HDA (part of sperm) PMID:21630459
- RGS4: part of, IDA PMID:10791963
- PIP4K2A: located in, EXP PMID:20583997; IEA
- DPY19L2: located in, HDA (part of sperm) PMID:21630459
- FBXO11: is active in, IDA PMID:25827072 | located in, IDA PMID:16487488; EXP PMID:17098746; EXP PMID:22113614; IEA
- GCM2: is active in, IBA | located in, IDA PMID:20190276; IEA
- TBX18: is active in, IBA | located in, IDA PMID:26235987; IEA; ISS
- CDC7: is active in, IBA | located in, NAS PMID:38865090; IDA PMID:9250678; IEA
- CT45A1: located in, IDA PMID:31429579; IEA
- PTPRE (protein tyrosine phosphatase receptor type E): located in, IDA PMID:10980613
- LITAF: is active in, IBA | located in, EXP PMID:15793005; EXP PMID:16954198; IEA
- RFXANK: is active in, IBA | located in, IDA PMID:10938133; ISS; IEA
- COPS6: located in, IDA PMID:24421388; EXP PMID:9535219; IEA
- PSMC1: located in, HDA (part of sperm) PMID:21630459; IEA
- HIRA: located in, TAS PMID:9710638; IEA
- CDIP1: is active in, IBA | located in, NAS PMID:10570909; IDA PMID:17599062
- SUPT7L: located in, NAS PMID:10987294; IDA PMID:15870280; IEA
- AGFG1: located in, EXP PMID:10613896; EXP PMID:7634337; IEA
- MSH6: is active in, IBA | located in, EXP PMID:23622243; IDA PMID:26300262; IEA
- DLG1: located in, IDA PMID:17237226
- CDK4: is active in, IBA | located in, IDA PMID:16109376; IDA PMID:18827403; IDA PMID:20399237; EXP PMID:9106657; 1 more
- RPL6: located in, HDA (part of sperm) PMID:21630459; IDA PMID:25468996
- EEF1G: is active in, IBA | located in, HDA (part of sperm) PMID:21630459
- SUMO2: is active in, IBA | located in, IDA PMID:21965678; IEA
- RBM45: located in, IDA PMID:12220514; IEA
- TYMS: is active in, IEA | located in, IDA PMID:21876188; EXP PMID:22235121; IEA
- ZBP1: is active in, IBA | located in, IDA PMID:16876127; IDA PMID:16990255; IDA PMID:19158679; IEA
- PAGR1: located in, IDA PMID:17500065; EXP PMID:19039327; IEA
- CDK7: is active in, IBA | located in, IDA PMID:10958787; EXP PMID:15695176; IDA PMID:16109376; EXP PMID:19071173; 2 more
- BRD1: is active in, IBA | located in, IDA PMID:10602503; TAS PMID:10602503; IMP PMID:21753189; IDA PMID:21880731; 2 more
- ZNF200 (zinc finger protein 200): located in, IDA PMID:39513743; IEA
- TLE3: is active in, IDA PMID:22304967; IBA | located in, TAS PMID:1303260; IEA
- PSMB3 (proteasome 20S subunit beta 3): is active in, IDA PMID:34711951; IBA | located in, EXP PMID:12181345; HDA (part of sperm) PMID:21630459; NAS PMID:32134919; NAS PMID:33019542; 2 more
- CRYAB: is active in, IBA | located in, IDA PMID:19464326; IDA PMID:20587334; IEA
- EDC4: located in, IDA PMID:7520377; IEA
- LMNA: located in, HDA PMID:16791210; IDA PMID:18809582; IDA PMID:20810912; IDA PMID:24327345; 1 more
- CTNNBL1: located in, IDA PMID:12659813; IDA PMID:18722174; IDA PMID:20176811; IEA
- NCOA3: is active in, IBA | located in, IDA (part of keratinocyte) PMID:17223341; IEA
- ANXA4: is active in, IBA | located in, IDA PMID:16687573; IDA PMID:20237821
- NUDT16L1: is active in, IBA | located in, IDA PMID:28241136; IEA
- SYMPK: located in, NAS PMID:34230059
- C11orf98: located in, IDA PMID:41261216; IEA
- DNAJB1: located in, HDA (part of sperm) PMID:21630459; IEA
- GADD45A: is active in, IBA | located in, IDA; IDA PMID:9827804; IEA
- RBL1: located in, NAS PMID:23842645; IEA
- NANOS3: located in, IDA PMID:21421998; IEA
- SNRPA: located in, NAS PMID:21113136; IEA
- CT45A10: located in, IDA PMID:31429579; IEA
- HOPX: is active in, IBA | located in, IDA PMID:17192267; ISS; IEA
- CUTC: located in, IDA PMID:16182249; HDA (part of sperm) PMID:21630459; IEA
- TACC1: located in, EXP PMID:14767476; IEA
- EP300: located in, IDA PMID:12929931; IDA PMID:14645221; EXP PMID:16219772; EXP PMID:16574662; 5 more
- MNT: is active in, IBA | located in, NAS PMID:10593926; IDA PMID:9184233; IEA
- SETD4: is active in, IBA | located in, IDA PMID:24738023; IEA
- PHB2: located in, IDA PMID:17008324; EXP PMID:17565718; IDA PMID:19116139; EXP PMID:19496786; 4 more
- HOXD8 (homeobox D8): is active in, IBA | located in, NAS PMID:2568311; IEA
- WAS: located in, IDA PMID:20574068; IDA PMID:29925947; IEA
- LARP7: located in, IDA PMID:28254838; IEA
- DZIP1: located in, IDA PMID:15081113; IEA
- FOXL1: is active in, IBA | located in, IDA PMID:34633540; IC PMID:7957066; IEA
- RPA2: located in, IDA PMID:10982866; EXP PMID:12814551; EXP PMID:17596542; EXP PMID:20154705; 2 more
- RBM42 (RNA binding motif protein 42): located in, NAS PMID:30975767; IEA
- RPP14: located in, NAS PMID:30454648
- DDX3X: is active in, IBA | located in, IDA PMID:10074132; IDA PMID:10329544; EXP PMID:15507209; EXP PMID:16818630; 7 more
- SPAST: located in, IDA PMID:15147984; IDA PMID:15269182; IDA PMID:16026783; IDA PMID:19000169; 1 more
- EID1: located in, EXP PMID:11223246; IEA
- THYN1: is active in, IBA | located in, HDA (part of sperm) PMID:21630459; IEA; ISS PMID:14601557
- MPLKIP: is active in, IBA | located in, IDA PMID:17310276; IEA
- LDHA: located in, HDA (part of sperm) PMID:21630459
- CHCT1: is active in, IBA | located in, IDA PMID:31429579; IEA
- SREBF2: is active in, IMP PMID:32497488; IBA | located in, EXP PMID:11477106; IDA PMID:12202038; IDA PMID:12242332; IDA PMID:12941800; 5 more
- S100A11: located in, TAS PMID:10851017; IDA PMID:10913138; IEA
- NLK: is active in, IBA | located in, TAS PMID:9448268; ISS; IEA
- MT1G: is active in, IBA | located in, IDA PMID:15735762; IDA PMID:7559655
- CPNE1 (copine 1): located in, IDA PMID:18212740; IDA PMID:21087455; IEA
- SRA1: is active in, IBA | located in, IDA PMID:12565891; IDA PMID:24486609; IDA PMID:27086651; IEA
- HNRNPR: is active in, IBA | located in, IDA PMID:31079900; IEA
- SENP3: is active in, IBA | located in, IDA PMID:35355014
- STAG3: is active in, IBA | located in, TAS PMID:10698974; NAS PMID:32409525; IEA
- TUBA3E: located in, HDA (part of sperm) PMID:21630459
- PMAIP1: located in, IDA PMID:12879012
- COMMD8: located in, EXP PMID:21778237; IEA
- GSN: colocalizes with, IDA PMID:23729654
- POU4F3: located in, EXP PMID:18228599; IDA PMID:28790396; IEA
- NSMCE1: is active in, IBA | located in, EXP PMID:18086888; IEA
- ZNF76: is active in, IBA | located in, EXP PMID:15280358; IEA
- HIP1: located in, TAS PMID:20074057; IEA
- MED22: located in, IDA PMID:24882805; IEA
- ESR2: is active in, IBA | located in, TAS PMID:11181953; IDA PMID:19126643; IDA PMID:20074560; IEA
- MDM4: located in, EXP PMID:36897777; NAS PMID:9226370; IEA
- PITX2: is active in, IBA | located in, IDA PMID:16449236; IDA PMID:19251162; IEA
- IL37: located in, EXP PMID:18390730; IPI PMID:20935647; EXP PMID:33674380; IEA
- SCX: is active in, IBA | located in, IDA PMID:10775504; IDA PMID:19828133; IEA
- CLIC3: located in, IDA PMID:9880541; IEA
- GLE1: located in, EXP PMID:12668658; IEA
- ZGRF1: is active in, IBA | located in, IDA PMID:32640219; IEA
- METTL3: is active in, IBA | located in, IDA PMID:24316715; IPI PMID:24316715; EXP PMID:25719671; IDA PMID:26458103; 6 more
- MAGOH: located in, EXP PMID:19324961; NAS PMID:21289489; IDA PMID:22720776; IEA
- PAF1: located in, IDA PMID:20178742; EXP PMID:30367041; IEA
- CCNH (cyclin H): is active in, IBA | located in, TAS PMID:7936635; IEA
- PEBP1: located in, HDA (part of sperm) PMID:21630459
- SHOX: is active in, IBA | located in, EXP PMID:11751690; EXP PMID:15173249; EXP PMID:15173321; IEA
- CDK5RAP3: located in, IDA PMID:16173922; IEA
- CFAP36: located in, NAS PMID:19680650; IEA
- RMND5A: is active in, IBA | located in, IDA PMID:17467196
- FOXD1: is active in, IBA | located in, IC PMID:7957066; IEA
- MAP3K7CL: located in, HDA PMID:16780588
- TAF6L: located in, IDA PMID:11564863; IEA
- CSNK2A1: is active in, IBA | located in, TAS PMID:10799509; IDA PMID:21282530; HDA (part of sperm) PMID:21630459; IDA PMID:23123191; 2 more
- TOP3A: is active in, IBA | located in, NAS PMID:23543748; TAS PMID:8622991
- NELFCD: is active in, IDA PMID:11150502 | located in, IDA PMID:12612062; IEA
- HAPSTR1: located in, IDA PMID:35776542; IEA
- ARPC2: is active in, IBA | located in, EXP PMID:29925947; ISS; IEA
- FZR1: located in, IDA PMID:34788397; IEA
- CHD5: is active in, IBA | located in, IDA PMID:21931736; IEA
- SLC25A31: located in, HDA (part of sperm) PMID:21630459
- HNRNPL: is active in, IBA | located in, IDA PMID:15798186; IDA PMID:33174841; IEA
- NSL1: located in, EXP PMID:15502821; EXP PMID:16585270; NAS PMID:21633384; IEA
- TNIK: located in, IDA PMID:19816403; IEA
- TNNI3K: is active in, IBA | located in, IDA PMID:12721663; IEA
- NAP1L1: is active in, IBA | located in, EXP PMID:20002496; EXP PMID:27599637; IEA; ISS
- AHDC1: is active in, IDA PMID:33644933 | located in, IEA
- TIGAR: located in, IDA PMID:25928429; IEA
- AATF: located in, IDA PMID:10580117; IDA PMID:12429849; IDA PMID:14627703; IDA PMID:15207272; 1 more
- CHD9: located in, EXP PMID:16095617; IEA
- UFL1: located in, IDA PMID:30886146; IEA
- ZNF263: is active in, IBA | located in, IDA PMID:32051553; ISS; IEA
- DDX24: located in, EXP PMID:24204270; IEA
- PLSCR2: located in, EXP PMID:24648509; IDA PMID:24648509; IEA
- JAK1: located in, IDA PMID:10502458
- NUDT6: located in, EXP PMID:17569023; IEA
- ALB: located in, HDA (part of sperm) PMID:21630459
- P3H1: located in, IDA PMID:1095156
- EIF1: located in, IDA PMID:12426392
- ETV5: is active in, IBA | located in, IDA PMID:19443906; IEA
- PTP4A3: is active in, IBA | located in, IMP PMID:23178297
- AGBL5: located in, IDA PMID:23085998; ISS; IEA
- E2F6: located in, IDA PMID:17001316; EXP PMID:9689056; IDA PMID:9704927; IEA
- CDC73 (cell division cycle 73): located in, IDA PMID:15923622; IDA PMID:20178742; IEA
- SMARCC1: located in, IDA PMID:28753627; IEA
- GRWD1: located in, IDA PMID:15885502; IDA PMID:25990725; IMP PMID:40174224; IEA
- SOCS7: located in, EXP PMID:17803907; IEA
- MED15: located in, IDA PMID:24882805; IEA
- WTAP (WT1 associated protein): is active in, IBA | located in, IDA PMID:10942595; IDA PMID:24316715; IDA PMID:26458103; NAS PMID:29507755; 1 more
- RBMX: located in, IDA PMID:10749975; IDA PMID:19282290; EXP PMID:37277488; IEA
- RFX5: is active in, IBA | located in, IDA PMID:10938133; IEA
- H2BC18: is active in, IBA | located in, HDA (part of sperm) PMID:21630459; IEA
- LDHAL6B: located in, HDA (part of sperm) PMID:21630459
- GMNN (geminin DNA replication inhibitor): is active in, IBA | located in, NAS PMID:19906994; IDA PMID:21543332; IDA PMID:24217620; IEA
- NLRP5: is active in, IBA | located in, IDA PMID:19192343; IDA PMID:25542835
- POLH (DNA polymerase eta): is active in, IBA | located in, EXP PMID:12606586; EXP PMID:16357261; EXP PMID:22801543; EXP PMID:24553286; 1 more
- PKP1: is active in, IBA | located in, EXP PMID:11790773; IDA PMID:20613778; NAS PMID:9369526; IEA
- FLG2: located in, HDA (part of sperm) PMID:21630459
- MSN: located in, HDA PMID:16791210
- CCDC134: located in, EXP PMID:22644376; IEA
- TSPYL2: is active in, IBA | located in, IDA; IDA PMID:11395479; IEA
- MECOM: is active in, IBA | located in, EXP PMID:11568182; IDA PMID:15897867; EXP PMID:9665135; IEA
- ANP32B (acidic nuclear phosphoprotein 32 family member B): is active in, IBA | located in, HDA PMID:16791210; IDA PMID:17178712; EXP PMID:24823948; EXP PMID:31217244; 2 more
- TRIM8: located in, EXP PMID:23152791; IMP PMID:33508234; EXP PMID:34871740; IEA
- MUS81: is active in, IBA | located in, IDA PMID:11741546
- ARPC4: located in, EXP PMID:29925947; ISS; IEA
- NAV2: located in, EXP PMID:12214280; IEA
- POT1 (protection of telomeres 1): located in, EXP PMID:12391173; EXP PMID:27013236; EXP PMID:30586141; EXP PMID:35420632; 2 more
- CBY1: is active in, IBA | located in, IDA PMID:12712206; EXP PMID:19435523; IEA
- ZNF398: is active in, IBA | located in, NAS PMID:11779858; IEA
- LETMD1: is active in, IEA; ISS (part of brown adipocyte) PMID:34910916 | located in, ISS; IEA
- ESRG: located in, IEA | part of, IDA PMID:23628413
- ADARB2: is active in, IDA PMID:19617375 | located in, IEA
- H2AX: is active in, IBA | located in, IDA PMID:11331621; EXP PMID:12419185; EXP PMID:12660252; EXP PMID:12697768; 10 more
- POLDIP2: is active in, IBA | located in, IDA PMID:16428295; IEA
- BDP1: located in, NAS PMID:11121026; NAS PMID:28743884; IEA
- SYF2: located in, IDA; NAS PMID:11118353; EXP PMID:11991638; IDA PMID:28076346; 2 more
- CYC1 (cytochrome c1): located in, HDA (part of sperm) PMID:21630459
- LGALS9: is active in, IBA | located in, IDA (part of placental amniotic mesenchymal stromal cell; part of obsolete decidual cell) PMID:23242525; IEA
- PRKAA2: is active in, IBA | located in, EXP PMID:15866171; TAS PMID:21768291; IDA PMID:9693118; IEA
- MN1 (MN1 proto-oncogene, transcriptional regulator): located in, IDA PMID:31839203; IEA
- STRADB: located in, IDA PMID:14517248; IEA
- RPA1: located in, EXP PMID:17596542; IDA PMID:17959650; IEA
- RBM33: is active in, IDA PMID:35589130 | located in, IEA
- COIL: located in, IDA PMID:19734146; TAS PMID:7971277; IEA
- FOXO4: is active in, IBA | located in, IDA PMID:16272144; IDA PMID:16964248; TAS PMID:22972301; IEA
- TCF7L1 (transcription factor 7 like 1): located in, NAS PMID:11085512; NAS PMID:1741298; IEA
- CTNNA2: located in, EXP PMID:16182284; IEA
- KHDRBS1: is active in, IBA | located in, IDA PMID:1374686; IDA PMID:26080397; IDA PMID:29496907; IEA
- ELP2: located in, EXP PMID:11714725; EXP PMID:11818576; IEA
- PTOV1: located in, EXP PMID:12598323; EXP PMID:15713644; IEA
- PLCZ1: is active in, IBA | located in, IDA PMID:18322275; ISS; IEA
- GSTP1 (glutathione S-transferase pi 1): located in, EXP PMID:19269317; IEA
- THOC5 (THO complex subunit 5): located in, IDA PMID:19059247; IEA
- ENC1: located in, TAS PMID:9566959
- TRIP13: is active in, IBA | located in, TAS PMID:7776974; IEA
- DTWD1: is active in, IBA | located in, IDA PMID:31804502; IEA
- LPXN: is active in, IBA | located in, IDA PMID:18451096; IDA PMID:18497331; IEA
- TAF1: located in, IDA PMID:12498690; EXP PMID:2038334; EXP PMID:23332750; IDA PMID:25593309; 2 more
- RAB2A: located in, HDA (part of sperm) PMID:21630459
- GGH: located in, HDA (part of sperm) PMID:21630459
- BRMS1: located in, IDA PMID:17000776; IDA PMID:20830743; NAS PMID:28554894; IEA
- LIG3: is active in, IBA | located in, EXP PMID:10207110; IDA PMID:10207110; IDA PMID:24837021; NAS PMID:33087283; 1 more
- ERG: is active in, IBA | located in, TAS PMID:8502479; IEA
- CTR9: located in, IDA PMID:20178742; IEA
- FOXK1: is active in, IBA | located in, IDA PMID:25402684; EXP PMID:25805136; EXP PMID:25852164; IDA PMID:29861159; 1 more
- DDX39B: located in, IDA PMID:21859714; TAS PMID:7601445; IEA
- MSL3: located in, IDA PMID:16227571; IDA PMID:30224647; IEA
- CIRBP: located in, IDA PMID:11574538; HDA PMID:16791210; ISS
- PRPF18: located in, TAS PMID:9000057
- TSSK6: located in, HDA (part of sperm) PMID:21630459; ISS; IEA
- PRDX4: located in, HDA (part of sperm) PMID:21630459
- MLH1: located in, EXP PMID:11429708; IC PMID:11809883; EXP PMID:14676842; IPI PMID:16873062; 5 more
- RTRAF: located in, IDA PMID:15147888; NAS PMID:21311021; IDA PMID:24608264; EXP PMID:26864902; 1 more
- ARPC3: located in, EXP PMID:29925947; ISS; IEA
- FAM209A: located in, HDA (part of sperm) PMID:21630459
- ACTB: located in, IDA PMID:11687588; EXP PMID:29925947; IEA
- SH3RF2: located in, IDA PMID:24130170; IEA
- POLR2C: located in, IDA PMID:30190595; IDA PMID:9852112; IEA
- CINP: located in, EXP PMID:19889979; IPI PMID:38554706; IEA
- COPS8: located in, IDA PMID:24421388; TAS PMID:8689678; IEA
- POLR3C: located in, EXP PMID:33335104; NAS PMID:33558764; IEA
- MED20: located in, IDA PMID:24882805; IEA
- DMAP1: located in, NAS PMID:10888872; IDA PMID:15367675; IEA
- USP44: is active in, IDA (part of induced T-regulatory cell) PMID:32644293 | located in, IDA; IDA PMID:20402667; EXP PMID:23615962; EXP PMID:31968013; 1 more
- MRNIP: is active in, IBA | located in, IDA PMID:27568553; IEA
- DLX1: is active in, IBA | located in, IDA PMID:14671321; IEA
- ADCY10: located in, EXP PMID:12475901; IDA PMID:15659711; IEA
- GFI1B: is active in, IBA | located in, IDA PMID:12874834; IEA
- KPNA1 (karyopherin subunit alpha 1): is active in, IBA | located in, EXP PMID:7604027; EXP PMID:7892216; ISS; IEA
- H2BC17: is active in, IBA | located in, IDA PMID:16319397; HDA (part of sperm) PMID:21630459; IEA
- KLK1: located in, IDA PMID:19232384
- RRM1: located in, IDA PMID:12615712
- RRAGD: is active in, IBA | located in, IDA PMID:11073942; IMP PMID:34607910; IEA
- SGMS1: located in, TAS PMID:14976195
- DMWD: is active in, IBA | located in, IDA PMID:33844468; IEA
- MGMT: located in, TAS PMID:2188979; IEA
- MAD2L1BP (MAD2L1 binding protein): is active in, IBA | located in, IDA PMID:10942595; IEA
- ZNF432: located in, IDA PMID:37823600; IEA
- STAT2: is active in, IDA PMID:23139419; IBA | located in, EXP PMID:11150296; IEA
- CPEB4: is active in, IBA | located in, IDA PMID:20639532; ISS
- MIER1: located in, IDA PMID:28046085; IEA
- SF3A3: located in, EXP PMID:10882114; IDA PMID:21349847; IDA PMID:29360106; EXP PMID:30315277; 3 more
- SNAPC3: located in, TAS PMID:7715707; IEA
- DFFB: located in, IDA PMID:10959840; IDA PMID:15572351; IDA PMID:22253444; IEA
- CRY1: is active in, IBA | located in, EXP PMID:22798407; IDA PMID:26431207; EXP PMID:28388406; ISS; 1 more
- IRF5: is active in, IBA | located in, EXP PMID:12138184; EXP PMID:15556946; EXP PMID:15695821; IDA PMID:22412986; 2 more
- FAM193A: located in, IDA PMID:36897777; IEA
- YY2: located in, IDA PMID:16260628; IEA
- ZBED1: is active in, IBA | located in, EXP PMID:12663651; IDA PMID:17209048; IEA
- RNF34: located in, IDA PMID:22064484; IEA
- PLAA: is active in, IBA | located in, IDA PMID:28007986; IEA
- FAAP20 (FA core complex associated protein 20): located in, EXP PMID:22343915; EXP PMID:22705371; IEA
- BTBD8: located in, IDA PMID:14654994; IEA
- GLYR1: located in, EXP PMID:16352664; IEA
- LPIN1: is active in, IBA | located in, ISS; ISS PMID:11138012
- MBNL2: located in, EXP PMID:11929853; IEA
- SERPINB3 (serpin family B member 3): located in, IDA PMID:20527027; IDA (part of hepatocyte) PMID:21383048; HDA (part of sperm) PMID:21630459
- PHF23: is active in, IBA | located in, EXP PMID:25484098; IEA
- ZNF764 (zinc finger protein 764): is active in, IDA PMID:28139699; IBA | located in, IEA
- GCAT (glycine C-acetyltransferase): located in, IDA PMID:17688197; IEA
- MAPK8: is active in, IBA | located in, IDA PMID:20027304; IDA PMID:30878395; IEA
- ZBTB33: located in, TAS PMID:10207085; EXP PMID:16354688; IEA
- EXOSC9: located in, IDA PMID:17545563; TAS PMID:2007859; IDA PMID:20531386; IDA PMID:22791713; 1 more
- DDX46: is active in, IBA | located in, HDA PMID:16791210; NAS PMID:31744343
- WAC: is active in, IBA | located in, TAS PMID:22354037; IEA
- KRT7: located in, HDA (part of sperm) PMID:21630459
- AQP1: located in, IDA PMID:17645239
- AIFM2 (AIF family member 2, ferroptosis suppressor): located in, EXP PMID:26689472; ISS; IEA
- PARP9: colocalizes with, IDA (existence overlaps cellular response to type II interferon; existence overlaps cellular response to interferon-beta) PMID:26479788 | is active in, IBA | located in, TAS PMID:11110709; IC PMID:16061477; IDA PMID:16809771; IDA PMID:23230272; 2 more
- CALM3: is active in, IBA | located in, HDA (part of sperm) PMID:21630459; IEA
- SCML2: is active in, IBA | located in, IDA PMID:21282530; IEA
- OOEP: located in, IDA PMID:25542835; ISS; IEA
- MYO1C: located in, EXP PMID:22736583; IEA
- ATN1: is active in, IBA | located in, IDA PMID:10085113; IEA
- IMPDH1: located in, IDA PMID:14766016; IEA
- GABPB1: is active in, IBA | located in, TAS PMID:9016666; IDA PMID:9857059; IEA
- BNC1: is active in, IBA | located in, IDA PMID:30010909; TAS PMID:8034748; IEA
- DDX41: located in, IDA PMID:26712909; EXP PMID:35613581; IEA
- PPP2R3B (protein phosphatase 2 regulatory subunit B''beta): located in, TAS PMID:10629059; IEA
- PUF60: located in, EXP PMID:10606266; EXP PMID:10668799; EXP PMID:17579712; IEA
- RPS6KA2: located in, IDA PMID:16878154; TAS PMID:7623830; IEA
- CHTF8: located in, EXP PMID:12766176; NAS PMID:38669181; IEA
- TP53BP1: is active in, IBA | located in, EXP PMID:11331310; EXP PMID:15525939; EXP PMID:16294045; EXP PMID:16294047; 6 more
- GCH1: located in, IDA PMID:16778797; IEA
- PSMD7: located in, HDA (part of sperm) PMID:21630459
- SMG1: is active in, IBA | located in, IDA PMID:14636577; IDA PMID:15175154; IEA
- PRAME: is active in, IDA PMID:21822215 | located in, EXP PMID:23460923; IEA
- GTF2F2: located in, HDA PMID:16791210; IDA PMID:9841876; IEA
- KPNA3: is active in, IBA | located in, EXP PMID:34564892; IEA
- CENPN: located in, NAS PMID:36085283; IEA
- SOX17: is active in, IBA | located in, IDA PMID:17875931; IDA PMID:18682240; IEA
- NEDD4: is active in, IPI with POLR2A PMID:17996703 | located in, IDA PMID:11342538; IEA
- PDE2A: is active in, IBA | located in, IDA PMID:10375378
- PHF5A (PHD finger protein 5A): located in, IDA PMID:27720643; IDA PMID:28541300; IDA PMID:29360106; NAS PMID:31744343; 1 more
- RAD52: is active in, IBA | located in, IDA PMID:19506022; TAS PMID:7774919; IEA

GO term: nucleus
A membrane-bounded organelle of eukaryotic cells in which chromosomes are housed and replicated. In most cells, the nucleus contains all of the cell's chromosomes except the organellar chromosomes, and is the site of RNA synthesis and processing. In some species, or in specialized cell types, RNA metabolism or DNA replication may be absent.
Identifier: GO:0005634
Synonyms: cell nucleus
Parent terms: is a intracellular membrane-bounded organelle
Child terms with annotated genes: nuclear envelope (464); nuclear microtubule (1); nuclear lumen (4327); nuclear inclusion body (12); germ cell nucleus (33); megasporocyte nucleus (2); pronucleus (16); nuclear protein-containing complex (1490)
